Organism: Homo sapiens
Source: Harmonizome dataset GeneRIF Biological Term Annotations
Set type: biological term
Association: gene-biological term associations from literature-supported statements describing functions of genes
Measurement: association by literature curation

Genes (7):
- CCND1 (cyclin D1)
- CDK4 (cyclin dependent kinase 4)
- DNMT1 (DNA methyltransferase 1)
- HRAS (HRas proto-oncogene, GTPase)
- KRAS (KRas proto-oncogene, GTPase)
- NEK2 (NIMA related kinase 2)
- SLC5A8 (solute carrier family 5 member 8)

Set: hrasg12v
